Transcription factor: DMRTA1 (DMRT like family A1)
Species: Homo sapiens
Database: ChEA3, ARCHS4 co-expression library
Content: the 300 genes whose expression follows the factor's most closely across public RNA-seq samples

Co-expressed genes (300):
SYTL5, ATXN3L, SUCLA2P2, BAGE2, SLC26A2, DLK1, FEZF1, INTS4P2, FEZF2, ZIC4, SOX5, RPS15AP38, TMSB15A, OTX2, SALL4P1, HMCN1, MDK, PHACTR2P1, NIPSNAP1, IL17RD, RCN2, CSPG4, TSPAN6, RPL17P25, CENPV,
LEMD1, PPFIBP1, FZD3, ITGA1, MORC4, ZIC3, RACK1, COL19A1, GKAP1, SP8, LHX2, MFAP2, SPRY1, BTBD17, RSPO1, SLC5A3, CDH2, SALL2, RPL36AP39, MTAP, CSRP2, RPL17, RPL36AP43, SRP14, RPL13,
H3-3A, DCC, CHCHD6, MEX3A, RAX, GLI3, SOX1, BLID, DYNLT2B, AMBP, FOXR2, KLHDC8B, COA1, NEDD8, EFS, GULP1, FOXG1, MACROH2A2, BOC, PES1P1, SOX2, ADH5, DPCD, COL4A6, ATP5MC2,
RPL17P20, HES4, ZIC5, POTEE, TPM1, ZIC1, BLOC1S6, LHX5, RPL15, RPS19, GGH, DALRD3, EMC6, ROMO1, SRP9, PSPH, RPS15A, BDH2, EIF3FP1, SOX21, ZNF738, RPS15AP11, CHRNB4, DDAH2, HMGN3,
PCDHB2, SNRPF, SCFD1, RPL6, EYA4, HDAC2, COXFA4, PRDM16, PHB2, ZIC2, ISLR2, NHLH1, ACAT2, TLN1, PPP1R9B, OTX1, RPL5, MSN, EMX2, LSM2, ECI1, BNIP3P4, MINK1, ZNF618, MRPL11,
HGD, INPP5F, RPS15AP27, GDF11, HCLS1, NUAK2, CCNB1IP1, SOX11, SOX3, TPRKB, MOCOS, RPL36A, CCDC74A, SLC25A13, KLHDC8A, MAP6, CKS1B, NR1H4, RPL37P6, RBP4, PPP6R1, ELF4, NAT14, VAX1, PKN1,
PFKFB4, GNG5, WDR27, EPB41L5, ZFHX4, MMP16, LAPTM5, FXYD5, CD53, CRB2, NEUROG1, RASSF8, STAT6, DMRTA2, AGMO, PTK2B, LCP1, OR4A1P, PAX6, CHD7, CYTH1, GCSH, IGF2BP2, TMEM97, MAGEF1,
SUMO2, TMEM98, PRDX2, RAC2, MYH13, NDUFS4, WFIKKN1, SAT2, HLA-A, DNM2, GRK2, POU2F1, TLE5, PRDX4, RPS20P24, RPL37A, EFHD2, PSMB5, HLA-E, HACD3, CCDC34, RPL17P37, PPP1R18, FSIP2, FZD8,
ANXA11, CDKN1C, DNALI1, EMP3, NDUFB11, GPX7, KLF13, BNIP3, SUN2, B2M, HES5, CCND3, WSB1, SINHCAF, RPS27P14, EBP, BPHL, MRPL42, RPL31P61, WIPF1, DOCK2, COX5A, RPS3AP42, ARHGDIB, HSBP1,
TBCA, WDR1, MBNL1, PARD3, UBE2E3, BNIP3P1, RAB5C, RPL17P44, TAP1, PTPN6, SLIT2, MTF2, TPBG, KDM5B, TMSB15B, LCP2, TGFB1, PSPHP1, OAZ1, ABCC6P1, KCNT2, KCNAB2, TSPY24P, PSMD14, ERBB3,
IKZF1, ANAPC11, RPL35A, TSPAN18, SFT2D2, DGKZ, RPL7AP73, MPDZ, ALDH7A1, ACTR2, IFT81, ARAP1, TOMM20P3, QPRT, MRPL22, RPS27P25, ARL3, TOMM5, ISY1-RAB43, NREP, PRRC2A, TUBB8P1, PSMA7, MEF2D, SANBR,
TXNDC17, TANC2, TIMM17B, LGALS9, SKIDA1, ZNF521, PSMA4, RIN3, B9D1, RPS7P6, STK10, WNT7B, EHBP1L1, RPS16P9, DYNC2H1, SVBP, RPL27AP8, GMFG, RPAIN, HES6, CECR2, PARVG, GNAI2, NUCB1, NDUFS5
